P2RX4
Homo sapiens, Harmonizome dataset Pathway Commons Protein-Protein Interactions

purinergic receptor P2X, ligand gated ion channel, 4. The product of this gene belongs to the family of purinoceptors for ATP. This receptor functions as a ligand-gated ion channel with high calcium permeability. The main pharmacological distinction between the members of the purinoceptor family is the relative sensitivity to the antagonists suramin and PPADS. The product of this gene has the lowest sensitivity for these antagonists. Multiple alternatively spliced transcript variants, some protein-coding and some not protein-coding, have been found for this gene. [provided by RefSeq, Feb 2012] (NCBI Entrez Gene Database, 5025)

Link: http://www.ncbi.nlm.nih.gov/gene/5025
Set type: interacting protein
Association: protein-protein associations from low-throughput or high-throughput protein-protein interaction data
Measurement: association by data aggregation

Genes (3):
CDH5, MCM2, WNT4
